Fetal Resorption
Mus musculus, Rat Genome Database disease ontology annotations

The disintegration and assimilation of the dead FETUS in the UTERUS at any stage after the completion of organogenesis which, in humans, is after the 9th week of GESTATION. It does not include embryo resorption (see EMBRYO LOSS).

Identifier: DOID:9003002
Synonyms: Fetal Resorptions
Parent terms: is a Fetal Death
Evidence codes: IDA direct assay; ISO sequence orthology

Genes annotated directly (2):
- Apoh (apolipoprotein H): IDA PMID:24642748
- Prl (prolactin): ISO from CTD PMID:3816235
